# CHD2 (chromodomain helicase DNA binding protein 2) (part 5 of 5)

Organism: Homo sapiens
Source: GTRD 20.06
Method: at least one ChIP-seq meta-cluster of the factor in the promoter, -1000 to +100 bp from the transcription start site

Bound genes, continued:
SELENOT SELENOW SELPLG SEM1 SEMA3A SEMA3B SEMA3C SEMA3F SEMA3G SEMA4B SEMA4C SEMA4D SEMA4F SEMA4G SEMA6A SEMA6C SEMA6D SEMA7A SENP1 SENP2 SENP3 SENP5 SENP6 SENP7 SENP8
SEPHS1 SEPSECS SEPTIN1 SEPTIN10 SEPTIN11 SEPTIN2 SEPTIN4-AS1 SEPTIN5 SEPTIN7 SEPTIN7-DT SEPTIN7P13 SEPTIN7P2 SEPTIN7P9 SEPTIN8 SEPTIN9 SEPTIN9-DT SERBP1 SERF2 SERINC3 SERINC4 SERINC5 SERP1 SERPINB1 SERPINB5 SERPINB8
SERPINC1 SERPINE1 SERPINF1 SERPINH1 SERPINI1 SERTAD1 SERTAD2 SERTAD3 SERTAD3-AS1 SESN1 SESN2 SESN3 SET SETBP1 SETBP1-DT SETD1A SETD1B SETD2 SETD3 SETD4 SETD5 SETD6 SETD9 SETDB1 SETDB2
SETMAR SETX SEZ6 SEZ6L SEZ6L2 SF1 SF3A1 SF3A2 SF3A3 SF3B1 SF3B2 SF3B4 SF3B5 SF3B6 SFI1 SFMBT1 SFN SFPQ SFR1 SFSWAP SFT2D1 SFT2D3 SFTA2 SFXN2 SFXN3
SFXN5 SGCE SGF29 SGIP1 SGK1 SGMS1 SGMS2 SGO1 SGO2 SGPL1 SGPP1 SGSM2 SGSM3 SGTA SGTB SH2B1 SH2B2 SH2B3 SH2D2A SH2D3A SH2D3C SH2D4A SH2D5 SH2D6 SH2D7
SH3BGR SH3BGRL SH3BGRL2 SH3BGRL3 SH3BP1 SH3BP2 SH3BP4 SH3BP5 SH3BP5L SH3GL1 SH3GL2 SH3GLB1 SH3GLB2 SH3KBP1 SH3RF1 SH3TC1 SH3YL1 SHARPIN SHB SHBG SHC1 SHCBP1 SHD SHF SHFL
SHISA5 SHKBP1 SHLD1 SHLD2 SHLD3 SHMT1 SHOC1 SHOC2 SHOX2 SHPK SHPRH SHQ1 SHROOM1 SIAE SIAH1 SIAH2 SIAH3 SIDT2 SIGMAR1 SIK2 SIK3 SIKE1 SIL1 SIM1 SIN3A
SIN3B SINHCAF SIPA1 SIPA1L1 SIPA1L3 SIRAL1 SIRAL2 SIRT1 SIRT2 SIRT4 SIRT5 SIRT6 SIT1 SIVA1 SIX1 SIX2 SIX4 SIX5 SKA1 SKA2 SKA3 SKAP1 SKI SKIC2 SKIC3
SKIC8 SKIDA1 SKIL SKP1 SKP2 SLAIN1 SLAIN2 SLAMF7 SLBP SLC10A4 SLC10A7 SLC11A1 SLC11A2 SLC12A2 SLC12A2-DT SLC12A4 SLC12A5 SLC12A5-AS1 SLC12A6 SLC12A7 SLC12A8 SLC12A9 SLC12A9-AS1 SLC13A3 SLC14A1
SLC14A2 SLC15A4 SLC16A1 SLC16A11 SLC16A13 SLC16A2 SLC16A3 SLC16A5 SLC16A6 SLC16A7 SLC16A9 SLC17A2 SLC17A5 SLC17A7 SLC17A9 SLC18A1 SLC19A1 SLC19A2 SLC19A3 SLC1A4 SLC1A5 SLC20A1 SLC20A2 SLC22A11 SLC22A17
SLC22A23 SLC22A4 SLC22A5 SLC23A1 SLC23A2 SLC24A1 SLC25A1 SLC25A10 SLC25A11 SLC25A12 SLC25A13 SLC25A14 SLC25A15 SLC25A16 SLC25A17 SLC25A19 SLC25A20 SLC25A21 SLC25A22 SLC25A23 SLC25A24 SLC25A25 SLC25A26 SLC25A27 SLC25A28
SLC25A29 SLC25A3 SLC25A32 SLC25A33 SLC25A35 SLC25A36 SLC25A37 SLC25A38 SLC25A39 SLC25A4 SLC25A40 SLC25A42 SLC25A43 SLC25A44 SLC25A45 SLC25A46 SLC25A5 SLC25A5-AS1 SLC25A51 SLC25A53 SLC25A6 SLC26A2 SLC26A6 SLC27A1 SLC27A3
SLC27A4 SLC27A5 SLC27A6 SLC28A2-AS1 SLC29A1 SLC29A2 SLC2A1 SLC2A1-DT SLC2A11 SLC2A4 SLC2A4RG SLC2A6 SLC2A8 SLC2A9 SLC30A1 SLC30A10 SLC30A5 SLC30A6 SLC30A6-DT SLC30A9 SLC31A1 SLC31A2 SLC33A1 SLC33A2 SLC35A1
SLC35A2 SLC35A3 SLC35A4 SLC35A5 SLC35B1 SLC35B2 SLC35B3 SLC35B4 SLC35C1 SLC35D4 SLC35E1 SLC35E2B SLC35E3 SLC35E4 SLC35F2 SLC35F3 SLC35F5 SLC35F6 SLC35G1 SLC35H1 SLC36A1 SLC36A4 SLC37A2 SLC37A3 SLC37A4
SLC38A1 SLC38A10 SLC38A12 SLC38A2 SLC38A2-AS1 SLC38A4-AS1 SLC38A5 SLC38A6 SLC38A7 SLC38A9 SLC39A1 SLC39A11 SLC39A13 SLC39A14 SLC39A3 SLC39A6 SLC39A7 SLC39A8 SLC39A9 SLC3A2 SLC40A1 SLC41A1 SLC41A2 SLC41A3 SLC41A3-AS1
SLC43A1 SLC43A2 SLC44A1 SLC44A2 SLC45A4 SLC46A1 SLC46A3 SLC47A1 SLC48A1 SLC49A4 SLC4A1AP SLC4A2 SLC4A5 SLC4A7 SLC4A8 SLC4A8-AS1 SLC50A1 SLC52A2 SLC5A3 SLC5A6 SLC60A1 SLC60A2 SLC60A2-DT SLC61A1 SLC66A1
SLC66A2 SLC66A3 SLC67A1 SLC67A2 SLC68A1 SLC6A12 SLC6A13 SLC6A15 SLC6A2 SLC6A6 SLC6A8 SLC71A1 SLC71A2 SLC71A3P SLC75A1 SLC7A10 SLC7A11 SLC7A5 SLC7A5P1 SLC7A6 SLC7A6OS SLC7A7 SLC8A1 SLC9A1 SLC9A3-OT1
SLC9A5 SLC9A6 SLC9B1 SLC9B2 SLC9D1 SLCO1A2 SLCO2A1 SLCO3A1 SLCO4A1 SLCO4A1-AS1 SLCO4C1 SLCO5A1 SLCO5A1-AS1 SLF1 SLF2 SLFN12 SLFN12L SLFN13 SLFN5 SLIRP SLIT3 SLITRK1 SLITRK5 SLK SLMAP
SLPI SLTM SLU7 SLX4IP SLX9 SMAD1 SMAD2 SMAD3 SMAD4 SMAD5 SMAD6 SMAD7 SMAGP SMAP1 SMAP2 SMARCA1 SMARCA2 SMARCA4 SMARCA5 SMARCAD1 SMARCAD1-DT SMARCAL1 SMARCB1 SMARCC1 SMARCC2
SMARCD1 SMARCD2 SMARCD3 SMC1A SMC1B SMC3 SMC4 SMC5 SMC6 SMCHD1 SMCO4 SMCR8 SMDT1 SMG1 SMG1P1 SMG1P3 SMG1P5 SMG5 SMG6 SMG7 SMG7-AS1 SMG8 SMG9 SMIM10 SMIM10L2B
SMIM12 SMIM13 SMIM14 SMIM14-DT SMIM15 SMIM19 SMIM2-AS1 SMIM20 SMIM26 SMIM29 SMIM30 SMIM36 SMIM43 SMIM45 SMIM5 SMIM7 SMNDC1 SMO SMOC1 SMPD1 SMPD3 SMPD4 SMPD4BP SMPDL3A SMS
SMTN SMU1 SMUG1 SMURF1 SMURF2 SMYD2 SMYD3 SMYD3-AS1 SMYD4 SMYD5 SNAI1 SNAI2 SNAI3-AS1 SNAP23 SNAP25 SNAP25-AS1 SNAP29 SNAP47 SNAP91 SNAPC2 SNAPC3 SNAPC4 SNAPC5 SNAPIN SNCAIP-AS3
SNCG SND1 SNED1 SNF8 SNHG1 SNHG10 SNHG11 SNHG12 SNHG15 SNHG16 SNHG17 SNHG19 SNHG20 SNHG21 SNHG25 SNHG26 SNHG28 SNHG29 SNHG3 SNHG31 SNHG32 SNHG33 SNHG4 SNHG5 SNHG7
SNHG8 SNIP1 SNORA13 SNORA16A SNORA21 SNORA24 SNORA26 SNORA31B SNORA48 SNORA50C SNORA57 SNORA78 SNORA80B SNORA80D SNORC SNORD101 SNORD104 SNORD118 SNORD12C SNORD13 SNORD15A SNORD1C SNORD2 SNORD25 SNORD26
SNORD27 SNORD35B SNORD3D SNORD42B SNORD43 SNORD45C SNORD46 SNORD54 SNORD55 SNORD58B SNORD59A SNORD60 SNORD84 SNRK SNRNP200 SNRNP25 SNRNP35 SNRNP40 SNRNP48 SNRNP70 SNRPA SNRPA1 SNRPA1-DT SNRPB SNRPB2
SNRPC SNRPD1 SNRPD2 SNRPD3 SNRPE SNRPF SNRPF-DT SNRPG SNRPN SNTA1 SNTB2 SNTG1 SNU13 SNUPN SNURF SNW1 SNX1 SNX10 SNX11 SNX12 SNX13 SNX14 SNX15 SNX17 SNX18
SNX19 SNX2 SNX21 SNX24 SNX25 SNX27 SNX29 SNX3 SNX30 SNX30-DT SNX32 SNX33 SNX4 SNX5 SNX6 SNX8 SNX9 SOBP SOCS1 SOCS2 SOCS2-AS1 SOCS3 SOCS3-DT SOCS4 SOCS5
SOCS6 SOCS7 SOD1 SOD2 SON SORBS1 SORBS3 SORCS1 SORCS2 SORD SORL1 SORT1 SOS1 SOS2 SOWAHC SOX11 SOX12 SOX2 SOX2-OT SOX6 SOX9-AS1 SP1 SP100 SP110 SP140
SP2 SP3 SP4 SP7 SPA17 SPACA5 SPACA6 SPACA9 SPAG1 SPAG16 SPAG17 SPAG4 SPAG5 SPAG7 SPAG8 SPAG9 SPARC SPAST SPATA1 SPATA12 SPATA13 SPATA17 SPATA2 SPATA20 SPATA24
SPATA2L SPATA32 SPATA33 SPATA4 SPATA41 SPATA6L SPATA7 SPATC1L SPATS2 SPATS2L SPC24 SPC25 SPCS1 SPCS2 SPCS3 SPDL1 SPDYA SPECC1 SPECC1-DT SPECC1L SPECC1L-ADORA2A SPEF1 SPEF2 SPEG SPEN
SPESP1 SPG11 SPG21 SPHK1 SPHK2 SPICE1 SPIDR SPIN1 SPIN2B SPIN3 SPIN4 SPINDOC SPINK13 SPINK4 SPINK5 SPINT2 SPIRE1 SPIRE2 SPMIP4 SPN SPNS1 SPNS2 SPNS3 SPOCD1 SPOCK1
SPOCK2 SPON2 SPOP SPOUT1 SPPL2A SPPL2B SPPL3 SPRED1 SPRED2 SPRING1 SPRTN SPRY1 SPRY2 SPRY3 SPRY4 SPRYD3 SPRYD4 SPRYD7 SPSB3 SPSB4 SPTAN1 SPTBN1 SPTBN4 SPTBN5 SPTLC1
SPTLC2 SPTSSA SPTSSB SPTY2D1 SQLE SQLE-DT SQOR SQSTM1 SRA1 SRBD1 SRC SRCAP SRCAP-AS1 SRCIN1 SRD5A1 SRD5A3-AS1 SREBF1 SREBF2 SREK1 SREK1IP1 SRF SRFBP1 SRGAP1 SRGAP2 SRGAP2C
SRGAP3 SRI SRM SRP14 SRP14-DT SRP19 SRP54 SRP68 SRP72 SRP9 SRPK1 SRPK2 SRPK3 SRPRA SRPRB SRPX2 SRR SRRD SRRM1 SRRM2 SRRM2-AS1 SRRM3 SRRM4 SRRM5 SRRT
SRSF1 SRSF10 SRSF11 SRSF2 SRSF3 SRSF4 SRSF5 SRSF6 SRSF7 SRSF8 SRSF9 SRXN1 SS18 SS18L1 SS18L2 SSB SSBP1 SSBP2 SSBP3 SSBP4 SSC5D SSH1 SSH2 SSH3 SSNA1
SSR1 SSR2 SSR3 SSR4 SSR4P1 SSRP1 SSTR5 SSTR5-AS1 SSU72 SSU72-AS1 SSX1 SSX2IP SSX3 ST20 ST20-MTHFS ST3GAL1 ST3GAL2 ST3GAL3 ST3GAL4 ST3GAL5 ST3GAL6 ST6GAL1 ST6GALNAC1 ST6GALNAC4 ST6GALNAC5
ST6GALNAC6 ST7-AS1 ST7-OT4 ST7L ST8SIA4 ST8SIA5 STAG1 STAG1-DT STAG2 STAG3 STAG3L3 STAG3L4 STAG3L5P STAM2 STAMBP STAP1 STAP2 STAR STARD10 STARD13 STARD3 STARD3NL STARD4 STARD5 STARD6
STARD7 STARD9 STAT1 STAT2 STAT3 STAT4 STAT5B STAT6 STAU1 STAU2 STC2 STEAP1 STEAP1B-AS1 STEAP2 STEAP2-AS1 STEEP1 STIL STIM1 STIM2 STIM2-AS1 STIMATE STIMATE-MUSTN1 STING1 STIP1 STK10
STK11 STK11IP STK16 STK17A STK17B STK24 STK25 STK26 STK3 STK31 STK32A STK32C STK35 STK38 STK38L STK4 STK4-DT STK40 STKLD1 STMN1 STMN3 STMP1 STN1 STOM STOML1
STOML2 STON2 STOX1 STOX2 STPG1 STRA6 STRADA STRADB STRAP STRBP STRC STRIP1 STRIP2 STRN STRN3 STRN4 STT3A STT3A-AS1 STT3B STUB1 STUB1-DT STUM STX10 STX12 STX16
STX16-NPEPL1 STX18 STX18-AS1 STX1A STX1B STX2 STX3 STX4 STX5 STX5-DT STX6 STX7 STX8 STXBP1 STXBP2 STXBP3 STXBP4 STXBP5-AS1 STXBP5L STYX STYXL1 SUB1 SUCLA2 SUCLA2-AS1 SUCLG1
SUCLG2 SUCLG2-DT SUCO SUDS3 SUFU SUGCT SUGP1 SUGP2 SUGT1 SUGT1-DT SUGT1P1 SUGT1P3 SUGT1P4-STRA6LP SUGT1P4-STRA6LP-CCDC180 SULF2 SULT1A2 SULT2B1 SUMF2 SUMO1 SUMO2 SUMO3 SUN1 SUN2 SUOX SUPT16H
SUPT20H SUPT3H SUPT4H1 SUPT5H SUPT6H SUPT7L SUPV3L1 SURF1 SURF2 SURF4 SUSD3 SUSD4 SUSD6 SUV39H2 SUZ12 SVBP SVEP1 SVIL SVIL-AS1 SVIP SVOP SVOPL SWAP70 SWI5 SWSAP1
SWT1 SYAP1 SYBU SYCE1L SYCE2 SYCE3 SYCP1 SYCP2 SYCP2L SYDE1 SYDE2 SYF2 SYMPK SYN1 SYN2 SYN3 SYNCRIP SYNE1 SYNE2 SYNE3-AS1 SYNGAP1 SYNGR2 SYNGR3 SYNGR4 SYNJ1
SYNJ2 SYNJ2BP SYNJ2BP-COX16 SYNM SYNPO2L SYNRG SYP SYPL1 SYT1 SYT10 SYT12 SYT17 SYT3 SYT4 SYT7 SYT8 SYT9 SYT9-AS1 SYTL1 SYTL3 SYTL4 SYVN1 SZRD1 SZT2 TAB1
TAB2 TAB3 TACC1 TACC2 TACC3 TACO1 TACR1 TACSTD2 TADA1 TADA2A TADA2B TADA3 TAF1 TAF10 TAF11 TAF12 TAF13 TAF15 TAF1A TAF1A-AS1 TAF1B TAF1C TAF1D TAF2 TAF3
TAF4 TAF4B TAF5 TAF5L TAF6L TAF7 TAF8 TAF9 TAF9B TAFA2 TAFAZZIN TAGAP-AS1 TAGLN TAGLN2 TAGLN3 TAL1 TALDO1 TAMALIN TAMM41 TANC1 TANGO2 TANGO6 TANK TAOK1 TAOK2
TAOK3 TAP1 TAP2 TAPBPL TARBP2 TARDBP TARS1 TARS2 TAS1R1 TASL TASOR TASOR2 TASP1 TATDN1 TATDN2 TATDN3 TAX1BP1 TAX1BP1-AS1 TAX1BP3 TBC1D1 TBC1D10A TBC1D10B TBC1D10C TBC1D12 TBC1D13
TBC1D14 TBC1D15 TBC1D16 TBC1D17 TBC1D19 TBC1D2 TBC1D20 TBC1D22A TBC1D22B TBC1D23 TBC1D25 TBC1D2B TBC1D31 TBC1D4 TBC1D5 TBC1D8 TBC1D8-AS1 TBC1D8B TBC1D9 TBCA TBCB TBCC TBCCD1 TBCD TBCEL
TBILA TBK1 TBKBP1 TBL1X TBL1XR1 TBL2 TBL3 TBP TBPL1 TBPL2 TBX1 TBX10 TBX18 TBX2 TBX20 TBX3 TBX6 TBXA2R TBXAS1 TC2N TCAF1 TCAIM TCAM1P TCAP TCEA1
TCEA2 TCEA3 TCEAL4 TCEAL9 TCEANC TCEANC2 TCERG1 TCF12 TCF15 TCF19 TCF25 TCF3 TCF4 TCF7 TCF7L2 TCFL5 TCHP TCIRG1 TCOF1 TCP1 TCP11L1 TCP11L2 TCTA TCTN1 TCTN2
TCTN3 TDG TDP1 TDP2 TDRD3 TDRD7 TDRD9 TDRKH TDRKH-AS1 TDRP TEAD1 TEAD2 TEAD3 TEAD4 TECPR1 TECPR2 TECR TEDC1 TEDC2 TEDC2-AS1 TEF TEFM TEKT3 TELO2 Telomerase-vert
TEN1 TEN1-CDK3 TENM3 TENT2 TENT4A TENT4B TENT5A TENT5B TENT5C TENT5C-DT TEP1 TEPSIN TERC TERF1 TERF2 TERT TES TESK1 TESK2 TESMIN TESPA1 TET1 TET2 TET3 TEX10
TEX12 TEX14 TEX2 TEX22 TEX261 TEX264 TEX30 TEX38 TEX9 TF TFAM TFAP2A TFAP2C TFAP4 TFB1M TFB2M TFCP2 TFDP1 TFDP2 TFE3 TFEB TFF1 TFG TFIP11 TFIP11-DT
TFPI2 TFPT TFR2 TFRC TGDS TGFA TGFB1 TGFB2 TGFB3 TGFBI TGFBR1 TGFBR2 TGFBR3 TGIF1 TGIF2 TGIF2-RAB5IF TGILR TGM2 TGM5 TGOLN2 TGS1 TH2LCRR THADA THAP1 THAP10
THAP11 THAP12 THAP2 THAP3 THAP4 THAP5 THAP6 THAP7 THAP7-AS1 THAP8 THAP9 THAP9-AS1 THBS1 THBS3 THBS3-AS1 THBS4 THEM4 THEM6 THEMIS2 THG1L THNSL1 THOC1 THOC2 THOC3 THOC5
THOC6 THOP1 THPO THRA THRAP3 THRAP3P1 THRB THSD1 THSD4 THTPA THUMPD1 THUMPD2 THUMPD3 THUMPD3-AS1 THYN1 TIA1 TIAL1 TIAM1 TIAM1-AS1 TIAM2 TICAM1 TICAM2 TICRR TIFA TIGAR
TIGD1 TIGD2 TIGD3 TIGD4 TIGD5 TIGD6 TIGD7 TIMCC TIMM10 TIMM10B TIMM13 TIMM17A TIMM17B TIMM21 TIMM22 TIMM23 TIMM23B TIMM29 TIMM44 TIMM50 TIMM8A TIMM8B TIMM9 TIMMDC1 TIMP1
TINF2 TIPARP TIPE1 TIPIN TIPRL TJAP1 TJP1 TJP2 TJP3 TK1 TK2 TKFC TKT TKTL2 TLCD1 TLCD2 TLCD3A TLCD3B TLCD4 TLCD5 TLDC2 TLE1 TLE1-DT TLE3 TLE4
TLE5 TLE6 TLK1 TLK2 TLL1 TLL2 TLN1 TLN2 TLNRD1 TLR1 TLR5 TLR6 TLX2 TLX3 TM2D1 TM2D2 TM2D3 TM4SF19 TM4SF19-AS1 TM4SF4 TM7SF2 TM7SF3 TM9SF1 TM9SF2 TM9SF3
TM9SF4 TMA16 TMA7 TMBIM1 TMBIM6 TMC1 TMC4 TMC5 TMC6 TMC7 TMC8 TMCC1 TMCC1-DT TMCC2 TMCO1 TMCO4 TMCO6 TMED1 TMED10 TMED2 TMED3 TMED4 TMED5 TMED7 TMED7-TICAM2
TMED8 TMED9 TMEM101 TMEM102 TMEM105 TMEM106A TMEM106B TMEM106C TMEM107 TMEM108 TMEM109 TMEM11 TMEM11-DT TMEM115 TMEM116 TMEM120A TMEM120B TMEM121 TMEM121B TMEM123 TMEM123-DT TMEM125 TMEM126A TMEM126B TMEM127
TMEM129 TMEM130 TMEM131 TMEM132A TMEM132B TMEM132D-AS1 TMEM134 TMEM135 TMEM138 TMEM141 TMEM143 TMEM147 TMEM147-AS1 TMEM14A TMEM14B TMEM14B-DT TMEM14C TMEM150A TMEM158 TMEM160 TMEM161A TMEM161B TMEM161B-DT TMEM164 TMEM165
TMEM167A TMEM167B TMEM167B-DT TMEM169 TMEM170A TMEM170B TMEM175 TMEM177 TMEM179 TMEM179B TMEM18 TMEM18-DT TMEM182 TMEM183A TMEM184A TMEM184B TMEM184C TMEM186 TMEM191A TMEM192 TMEM198 TMEM198B TMEM200B TMEM201 TMEM203
TMEM205 TMEM208 TMEM209 TMEM214 TMEM216 TMEM217 TMEM218 TMEM219 TMEM221 TMEM222 TMEM223 TMEM230 TMEM231 TMEM234 TMEM237 TMEM242 TMEM243 TMEM245 TMEM248 TMEM25 TMEM250 TMEM253 TMEM255B TMEM256 TMEM259
TMEM260 TMEM263 TMEM263-DT TMEM266 TMEM267 TMEM268 TMEM274P TMEM277P TMEM30A-DT TMEM33 TMEM35B TMEM37 TMEM38A TMEM39A TMEM39B TMEM41A TMEM41B TMEM42 TMEM43 TMEM44 TMEM45A TMEM47 TMEM50A TMEM50B TMEM51
TMEM52 TMEM52B TMEM53 TMEM59 TMEM60 TMEM62 TMEM63A TMEM63B TMEM65 TMEM67 TMEM68 TMEM69 TMEM70 TMEM74B TMEM79 TMEM82 TMEM87A TMEM87B TMEM8B TMEM9 TMEM91 TMEM92 TMEM94 TMEM95 TMEM97
TMEM9B TMF1 TMLHE TMOD1 TMOD3 TMPO TMPO-AS1 TMPOP2 TMPPE TMPRSS3 TMPRSS4 TMPRSS6 TMSB10 TMSB15B TMSB4X TMT1A TMTC1 TMTC2 TMTC3 TMTC4 TMUB1 TMUB2 TMX1 TMX2 TMX2-CTNND1
TMX3 TMX4 TNC TNFAIP1 TNFAIP3 TNFAIP8 TNFRSF10A TNFRSF10A-DT TNFRSF10B TNFRSF10C TNFRSF12A TNFRSF13C TNFRSF17 TNFRSF19 TNFRSF1A TNFRSF21 TNFRSF6B TNFSF13 TNFSF14 TNFSF9 TNIK TNIP1 TNIP2 TNK2 TNKS
TNKS2 TNKS2-DT TNNC2 TNNI2 TNNT1 TNNT2 TNPO1 TNPO2 TNPO3 TNR TNRC18 TNRC6A TNRC6B TNRC6C TNS1 TNS2 TNS2-AS1 TNS3 TNS4 TOB1 TOB1-AS1 TOB2 TOE1 TOGARAM1 TOGARAM2
TOLLIP TOLLIP-DT TOM1L1 TOM1L2 TOMM20 TOMM22 TOMM34 TOMM40 TOMM40L TOMM5 TOMM6 TOMM7 TOMM70 TONSL TOP1 TOP1MT TOP2A TOP2B TOP3A TOP3B TOP6BL TOPBP1 TOR1A TOR1AIP1 TOR1AIP2
TOR1B TOR2A TOR3A TOR4A TOX TOX-DT TOX4 TP53 TP53BP1 TP53BP2 TP53I11 TP53I13 TP53I3 TP53INP1 TP53INP2 TP53RK TP53TG1 TP53TG5 TP73 TPBG TPCN1 TPCN2 TPD52 TPD52L1 TPD52L2
TPGS1 TPGS2 TPH2 TPI1 TPI1P2 TPK1 TPM1 TPM2 TPM3 TPM3P9 TPM4 TPMT TPP1 TPP2 TPPP TPPP3 TPR TPRA1 TPRG1L TPRKB TPRN TPST1 TPST2 TPT1 TPTE2-AS1
TPTEP1 TPX2 TRA2A TRA2B TRABD TRABD-AS1 TRABD2B TRADD TRAF2 TRAF3 TRAF3IP2-AS1 TRAF3IP3 TRAF4 TRAF5 TRAF6 TRAF7 TRAFD1 TRAIP TRAJ47 TRAJ49 TRAJ7 TRAK1 TRAK2 TRAM1 TRAM2
TRAM2-AS1 TRAP1 TRAPPC1 TRAPPC10 TRAPPC11 TRAPPC12 TRAPPC13 TRAPPC14 TRAPPC2 TRAPPC2B TRAPPC2L TRAPPC3 TRAPPC4 TRAPPC5 TRAPPC6A TRAPPC6B TRAPPC8 TRAPPC9 TRBV13 TRBV20-1 TRBV8-1 TRCR1 TRDMT1 TRERF1 TREX1
TREX2 TRGV7 TRHDE TRIAP1 TRIB1 TRIB2 TRIB3 TRIDDENT TRIM11 TRIM13 TRIM14 TRIM16 TRIM16L TRIM2 TRIM23 TRIM24 TRIM25 TRIM26 TRIM27 TRIM28 TRIM29 TRIM3 TRIM32 TRIM33 TRIM35
TRIM36 TRIM37 TRIM38 TRIM39 TRIM4 TRIM41 TRIM44 TRIM45 TRIM46 TRIM47 TRIM5 TRIM52 TRIM56 TRIM59 TRIM59-IFT80 TRIM6 TRIM6-TRIM34 TRIM62 TRIM68 TRIM69 TRIM7 TRIM8 TRIM9 TRIO TRIOBP
TRIP10 TRIP11 TRIP12 TRIP13 TRIP4 TRIP6 TRIQK TRIR TRMO TRMT1 TRMT10A TRMT10B TRMT10C TRMT11 TRMT112 TRMT13 TRMT1L TRMT2A TRMT44 TRMT5 TRMT6 TRMT61A TRMT61B TRMU TRNAU1AP
TRNP1 TRNT1 TROAP TRPC4AP TRPC6P5 TRPM1 TRPM4 TRPS1 TRPT1 TRPV2 TRPV3 TRRAP TRUB1 TRUB2 TSACC TSC1 TSC2 TSC22D1 TSC22D1-AS1 TSC22D2 TSC22D3 TSC22D4 TSEN15 TSEN2 TSEN34
TSEN54 TSFM TSG101 TSGA10 TSGA10IP TSHR TSHZ1 TSHZ2 TSHZ3 TSKU TSKU-AS1 TSLIG1 TSLIG2 TSLIG3B TSLIG3C TSN TSNARE1 TSNAX TSNAX-DISC1 TSNAX-DT TSNAXIP1 TSPAN1 TSPAN10 TSPAN12 TSPAN14
TSPAN15 TSPAN17 TSPAN19 TSPAN3 TSPAN31 TSPAN33 TSPAN4 TSPAN9 TSPEAR-AS1 TSPOAP1 TSPOAP1-AS1 TSPY26P TSPYL1 TSPYL2 TSPYL4 TSPYL5 TSPYL6 TSR1 TSR2 TSR3 TSSC2 TSSC4 TSSK3 TSSK6 TST
TSTD1 TSTD2 TTBK1 TTBK2 TTC1 TTC13 TTC14 TTC14-DT TTC16 TTC17 TTC19 TTC21A TTC21B TTC23 TTC23L TTC23L-AS1 TTC27 TTC28 TTC28-AS1 TTC3 TTC31 TTC32 TTC33 TTC36-AS1 TTC38
TTC39A TTC39B TTC39C TTC4 TTC41P TTC5 TTC6 TTC7A TTC9 TTC9-DT TTC9C TTF1 TTF2 TTI1 TTI2 TTK TTL TTLL1 TTLL11 TTLL12 TTLL13 TTLL3 TTLL4 TTLL5 TTLL6
TTLL9 TTPAL TTYH1 TTYH2 TTYH3 TUBA1A TUBA1B TUBA1C TUBA3FP TUBA4A TUBA4B TUBAP11 TUBB TUBB2A TUBB2B TUBB3 TUBB4A TUBB4B TUBB8P1 TUBD1 TUBE1 TUBG1 TUBG2 TUBGCP3 TUBGCP5
TUBGCP6 TUFM TULP2 TULP3 TUSC1 TUSC2 TUSC3 TUT1 TUT4 TUT7 TVP23B TVP23C TVP23C-CDRT4 TWF1 TWF2 TWF2-DT TWIST1 TWNK TWSG1 TWSG1-DT TXLNA TXLNB TXLNG TXN TXN2
TXNDC11 TXNDC12 TXNDC15 TXNDC16 TXNDC17 TXNDC5 TXNDC9 TXNIP TXNL1 TXNL4A TXNL4B TXNRD1 TXNRD2 TXNRD3 TYK2 TYMP TYMS TYRO3 TYSND1 TYW1 TYW1B TYW2 TYW3 TYW5 TZMP1
U2AF1L4 U2AF2 U2SURP U2SURP-AS1 U47924.2 U62317.1 U73169.1 U95743.1 UACA UAP1 UAP1L1 UBA1 UBA2 UBA3 UBA5 UBA52 UBA7 UBAC1 UBAC2 UBAC2-AS1 UBALD1 UBALD2 UBAP1 UBAP2 UBAP2L
UBASH3B UBB UBC UBE2A UBE2B UBE2C UBE2D1 UBE2D2 UBE2D3 UBE2E1 UBE2E2 UBE2E2-DT UBE2E3 UBE2F UBE2F-SCLY UBE2G1 UBE2G2 UBE2H UBE2I UBE2J1 UBE2J2 UBE2K UBE2L3 UBE2L5 UBE2L6
UBE2M UBE2N UBE2O UBE2Q1 UBE2Q2 UBE2Q2P1 UBE2R2 UBE2S UBE2T UBE2V1 UBE2V1P4 UBE2V2 UBE2W UBE2Z UBE3A UBE3B UBE3C UBE3D UBE4A UBE4B UBFD1 UBIAD1 UBL3 UBL5 UBL7
UBL7-DT UBN1 UBN2 UBOX5 UBP1 UBQLN1 UBQLN1-AS1 UBQLN2 UBQLN4 UBR1 UBR2 UBR3 UBR4 UBR5 UBR7 UBTD1 UBTD2 UBTF UBXN1 UBXN10 UBXN10-AS1 UBXN11 UBXN2A UBXN2B UBXN4
UBXN6 UBXN7 UCHL1 UCHL1-DT UCHL3 UCHL5 UCK1 UCKL1 UCP1 UCP2 UEVLD UFC1 UFD1 UFD1-AS1 UFL1 UFM1 UFSP1 UFSP2 UGCG UGDH UGDH-AS1 UGGT1 UGGT2 UGP2 UGT8
UHMK1 UHRF1 UHRF2 UIMC1 ULBP1 ULBP2 ULBP3 ULK1 ULK2 ULK3 ULK4 UMAD1 UMPS UNC119 UNC13A UNC13B UNC13D UNC45A UNC50 UNC5B UNC5C UNC79 UNC80 UNG UNK
UNKL UNKL-AS1 UPB1 UPF1 UPF2 UPF3A UPF3B UPK2 UPK3B UPP1 UPP2 UPRT UQCC1 UQCC4 UQCC5 UQCC6 UQCR10 UQCR11 UQCRB UQCRC1 UQCRC2 UQCRFS1-DT UQCRH UQCRQ URB1
URB2 URGCP URGCP-MRPS24 URI1 URM1 UROD USB1 USE1 USF1 USF2 USF3 USH1C USH1G USHBP1 USO1 USP1 USP11 USP12 USP14 USP15 USP16 USP19 USP2 USP2-AS1 USP20
USP21 USP22 USP24 USP25 USP27X USP27X-DT USP28 USP3 USP3-AS1 USP30 USP31 USP32 USP33 USP34 USP34-DT USP35 USP36 USP37 USP38 USP38-DT USP39 USP4 USP42 USP43 USP44
USP47 USP48 USP49 USP5 USP51 USP53 USP54 USP6NL USP6NL-AS1 USP7 USP8 USP9X USPL1 UST UTP11 UTP14A UTP15 UTP18 UTP20 UTP23 UTP25 UTP3 UTP4 UTP6 UTRN
UTS2B UVRAG UVSSA UXT UXT-AS1 VAC14 VAMP1 VAMP2 VAMP3 VAMP4 VAMP7 VAMP8 VANGL1 VANGL2 VAPA VAPB VARS1 VARS2 VASH2 VASN VASP Vault-3 VAV2 VAX2 VBP1
VCAM1 VCF1 VCL VCP VCPIP1 VCPKMT VCX VDAC1 VDAC2 VDAC3 VEGFA VEGFB VEPH1 VEZF1 VEZT VGF VGLL3 VGLL4 VHL VIL1 VILL VIM VIM-AS1 VIPAS39 VIPR1
VIRMA VIRMA-DT VKORC1 VKORC1L1 VLDLR-AS1 VMA12 VMA21 VMA22 VMAC VMP1 VOPP1 VPS11 VPS13A VPS13B VPS13B-DT VPS13C VPS13D VPS16 VPS18 VPS25 VPS26A VPS26B VPS26C VPS28 VPS29
VPS33A VPS33B VPS33B-DT VPS35 VPS35L VPS36 VPS37A VPS37B VPS37C VPS37D VPS39 VPS41 VPS45 VPS4A VPS4B VPS50 VPS51 VPS52 VPS53 VPS72 VPS8 VPS9D1 VRK1 VRK2 VRK3
VRTN VSIG10 VSIR VSNL1 VSTM2L VTA1 VTI1B VTN VTRNA1-1 VTRNA1-2 VTRNA1-3 VTRNA2-1 VWA5A VWA5B2 VWA7 VWA8 VWA8-AS1 VWC2L VWDE WAC WAPL WAPL-DT WARS1 WARS2 WARS2-AS1
WAS WASF1 WASF2 WASF3 WASHC2A WASHC2C WASHC2FP WASHC3 WASHC4 WASHC5 WASL WASL-DT WBP1 WBP11 WBP2 WBP2NL WDCP WDFY1 WDFY2 WDFY3 WDFY3-AS2 WDHD1 WDPCP WDR1 WDR11
WDR11-DT WDR12 WDR13 WDR17 WDR18 WDR19 WDR20 WDR24 WDR25 WDR26 WDR27 WDR3 WDR31 WDR33 WDR35 WDR35-DT WDR36 WDR37 WDR38 WDR4 WDR41 WDR43 WDR44 WDR45 WDR45B
WDR46 WDR47 WDR48 WDR5 WDR53 WDR54 WDR55 WDR59 WDR5B WDR5B-DT WDR6 WDR62 WDR7 WDR70 WDR73 WDR74 WDR75 WDR77 WDR81 WDR82 WDR83 WDR83OS WDR86 WDR87 WDR89
WDR90 WDR91 WDR93 WDSUB1 WDTC1 WEE1 WEE2-AS1 WFDC21P WFDC3 WFIKKN1 WFS1 WHAMM WHR1 WHRN WHSC1L2P WIPF1 WIPF2 WIPI1 WIZ WLS WNK1 WNK3 WNK4 WNT10A WNT2B
WNT5A WNT5B WNT9A WRAP53 WRAP73 WRN WRNIP1 WSB1 WSB2 WSPAR WTAP WTIP WWC1 WWC2 WWC2-AS2 WWC3 WWOX WWP1 WWP2 WWTR1 WWTR1-AS1 XAB2 XBP1 XDH XIAP
XIST XK XKR4-AS1 XKR9 XKRX XNDC1N XPA XPC XPNPEP1 XPNPEP2 XPNPEP3 XPO1 XPO4 XPO5 XPO6 XPO7 XPOT XPOTP1 XPR1 XRCC1 XRCC2 XRCC3 XRCC4 XRCC5 XRCC6
XRN1 XRN2 XRRA1 XTBD1 XXYLT1 XYLB XYLT1 XYLT2 YAE1 YAE1-DT YAF2 YAP1 YAP1-DT YARS1 YBEY YBX1 YBX3 YDJC YEATS2 YES1 YIF1A YIF1B YIPF2 YIPF3 YIPF4
YIPF5 YIPF6 YJU2 YJU2B YKT6 YLPM1 YME1L1 YOD1 YPEL1 YPEL2 YPEL3 YPEL3-DT YPEL5 YRDC YTHDC1 YTHDC2 YTHDF1 YTHDF2 YTHDF3 YWHAB YWHAE YWHAG YWHAH YWHAQ YWHAZ
YY1 YY1AP1 Y_RNA Z82244.2 Z93241.1 Z93930.2 Z94721.1 Z99572.1 Z99774.1 Z99943.1 ZACN ZAR1L ZBBX ZBED11 ZBED3 ZBED3-AS1 ZBED5 ZBED5-AS1 ZBED6 ZBED8 ZBED8L ZBTB1 ZBTB10 ZBTB11 ZBTB11-AS1
ZBTB12 ZBTB14 ZBTB17 ZBTB18 ZBTB2 ZBTB20 ZBTB20-AS4 ZBTB21 ZBTB22 ZBTB25 ZBTB26 ZBTB3 ZBTB32 ZBTB33 ZBTB34 ZBTB35 ZBTB37 ZBTB38 ZBTB4 ZBTB40 ZBTB41 ZBTB42 ZBTB43 ZBTB45 ZBTB48
ZBTB49 ZBTB5 ZBTB6 ZBTB7A ZBTB7B ZBTB7C ZBTB8A ZBTB8B ZBTB9 ZC2HC1A ZC2HC1C ZC3H10 ZC3H11A ZC3H12A ZC3H12C ZC3H13 ZC3H14 ZC3H15 ZC3H18 ZC3H3 ZC3H4 ZC3H6 ZC3H7A ZC3H7B ZC3HAV1
ZC3HC1 ZC4H2 ZCCHC10 ZCCHC14 ZCCHC17 ZCCHC2 ZCCHC24 ZCCHC4 ZCCHC7 ZCCHC8 ZCCHC9 ZCRB1 ZCWPW1 ZCWPW2 ZDHHC1 ZDHHC12 ZDHHC13 ZDHHC14 ZDHHC15 ZDHHC16 ZDHHC17 ZDHHC18 ZDHHC1P1 ZDHHC2 ZDHHC20
ZDHHC21 ZDHHC24 ZDHHC3 ZDHHC4 ZDHHC5 ZDHHC7 ZDHHC8 ZDHHC9 ZEB1 ZEB1-AS1 ZEB2 ZEB2-AS1 ZER1 ZFAND1 ZFAND2A ZFAND2A-DT ZFAND2B ZFAND3 ZFAND3-DT ZFAND4 ZFAND5 ZFAND6 ZFAS1 ZFAT ZFC3H1
ZFHX2 ZFHX3 ZFHX3-AS1 ZFP1 ZFP14 ZFP2 ZFP28 ZFP28-DT ZFP30 ZFP36 ZFP36L1 ZFP36L2 ZFP37 ZFP41 ZFP42 ZFP62 ZFP64 ZFP69 ZFP69B ZFP90 ZFP91 ZFPL1 ZFPM1 ZFR ZFR2
ZFTA ZFTRAF1 ZFX-AS1 ZFYVE1 ZFYVE16 ZFYVE19 ZFYVE21 ZFYVE26 ZFYVE27 ZFYVE28 ZFYVE9 ZGPAT ZGRF1 ZHX1 ZHX1-C8orf76 ZHX2 ZHX3 ZIC1 ZIC2 ZIC4 ZIK1 ZKSCAN1 ZKSCAN2 ZKSCAN2-DT ZKSCAN3
ZKSCAN4 ZKSCAN5 ZKSCAN7 ZKSCAN8 ZMAT1 ZMAT2 ZMAT4 ZMAT5 ZMIZ1 ZMIZ1-AS1 ZMIZ2 ZMPSTE24 ZMYM1 ZMYM2 ZMYM3 ZMYM4 ZMYM5 ZMYM6 ZMYND10 ZMYND12 ZMYND19 ZMYND8 ZNF10 ZNF100 ZNF101
ZNF106 ZNF107 ZNF112 ZNF114 ZNF12 ZNF121 ZNF132 ZNF133 ZNF134 ZNF135 ZNF136 ZNF138 ZNF14 ZNF140 ZNF141 ZNF142 ZNF143 ZNF143-AS1 ZNF146 ZNF148 ZNF155 ZNF16 ZNF160 ZNF165 ZNF169
ZNF17 ZNF174 ZNF175 ZNF18 ZNF180 ZNF181 ZNF182 ZNF184 ZNF185 ZNF189 ZNF19 ZNF195 ZNF2 ZNF20 ZNF200 ZNF202 ZNF205 ZNF211 ZNF212 ZNF213 ZNF213-AS1 ZNF214 ZNF217 ZNF219 ZNF22-AS1
ZNF221 ZNF222 ZNF223 ZNF224 ZNF225 ZNF225-AS1 ZNF226 ZNF227 ZNF229 ZNF23 ZNF230 ZNF230-DT ZNF232 ZNF232-AS1 ZNF233 ZNF234 ZNF235 ZNF236 ZNF236-DT ZNF239 ZNF24 ZNF248 ZNF25 ZNF25-DT ZNF250
ZNF251 ZNF252P ZNF252P-AS1 ZNF253 ZNF254 ZNF256 ZNF257 ZNF26 ZNF260 ZNF263 ZNF264 ZNF266 ZNF267 ZNF268 ZNF271P ZNF273 ZNF274 ZNF276 ZNF277 ZNF280A ZNF280B ZNF280C ZNF280D ZNF282 ZNF283
ZNF284 ZNF286A ZNF286B ZNF287 ZNF292 ZNF3 ZNF30 ZNF300 ZNF302 ZNF304 ZNF316 ZNF317 ZNF318 ZNF319 ZNF32 ZNF320 ZNF322 ZNF324 ZNF324B ZNF326 ZNF329 ZNF331 ZNF333 ZNF334 ZNF335
ZNF337 ZNF337-AS1 ZNF33A ZNF33B ZNF34 ZNF341 ZNF341-AS1 ZNF343 ZNF345 ZNF346 ZNF35 ZNF350 ZNF354A ZNF354B ZNF354C ZNF358 ZNF367 ZNF37A ZNF37BP ZNF382 ZNF383 ZNF384 ZNF385A ZNF391 ZNF394
ZNF395 ZNF397 ZNF398 ZNF407 ZNF407-AS1 ZNF408 ZNF41 ZNF410 ZNF414 ZNF416 ZNF417 ZNF418 ZNF419 ZNF420 ZNF423 ZNF425 ZNF426 ZNF426-DT ZNF428 ZNF429 ZNF43 ZNF430 ZNF431 ZNF432 ZNF433
ZNF433-AS1 ZNF436 ZNF436-AS1 ZNF438 ZNF44 ZNF440 ZNF441 ZNF442 ZNF443 ZNF444 ZNF445 ZNF446 ZNF449 ZNF45 ZNF451 ZNF460 ZNF460-AS1 ZNF461 ZNF462 ZNF470 ZNF470-DT ZNF473 ZNF474 ZNF475 ZNF48
ZNF484 ZNF485 ZNF486 ZNF487 ZNF488 ZNF490 ZNF491 ZNF492 ZNF493 ZNF496 ZNF500 ZNF501 ZNF502 ZNF503 ZNF503-AS2 ZNF506 ZNF507 ZNF510 ZNF512 ZNF512B ZNF513 ZNF514 ZNF516 ZNF517 ZNF518A
ZNF519 ZNF524 ZNF526 ZNF527 ZNF528 ZNF528-AS1 ZNF529 ZNF529-AS1 ZNF530 ZNF540 ZNF541 ZNF543 ZNF544 ZNF546 ZNF547 ZNF548 ZNF549 ZNF550 ZNF551 ZNF552 ZNF554 ZNF555 ZNF556 ZNF557 ZNF558
ZNF559 ZNF559-ZNF177 ZNF561 ZNF561-AS1 ZNF562 ZNF563 ZNF564 ZNF565 ZNF566 ZNF566-AS1 ZNF567 ZNF568 ZNF569 ZNF56P ZNF57 ZNF570 ZNF571 ZNF572 ZNF573 ZNF574 ZNF575 ZNF576 ZNF577 ZNF578 ZNF579
ZNF580 ZNF581 ZNF582 ZNF582-DT ZNF584 ZNF585A ZNF585B ZNF586 ZNF587 ZNF587B ZNF589 ZNF592 ZNF593 ZNF594 ZNF594-DT ZNF595 ZNF596 ZNF597 ZNF598 ZNF599 ZNF605 ZNF606 ZNF606-AS1 ZNF608 ZNF609
ZNF611 ZNF613 ZNF614 ZNF615 ZNF616 ZNF619 ZNF621 ZNF622 ZNF623 ZNF624 ZNF625 ZNF626 ZNF627 ZNF628 ZNF629 ZNF630 ZNF638 ZNF639 ZNF641 ZNF644 ZNF646 ZNF649 ZNF649-AS1 ZNF652 ZNF652-AS1
ZNF653 ZNF654 ZNF655 ZNF658 ZNF66 ZNF660 ZNF665 ZNF667 ZNF667-AS1 ZNF668 ZNF669 ZNF670 ZNF670-ZNF695 ZNF671 ZNF672 ZNF674 ZNF674-AS1 ZNF675 ZNF677 ZNF678 ZNF680 ZNF681 ZNF682 ZNF687 ZNF687-AS1
ZNF688 ZNF689 ZNF691 ZNF691-DT ZNF692 ZNF692-DT ZNF695 ZNF696 ZNF697 ZNF699 ZNF7 ZNF70 ZNF700 ZNF701 ZNF702P ZNF703 ZNF704 ZNF706 ZNF708 ZNF709 ZNF71 ZNF710 ZNF714 ZNF717 ZNF718
ZNF721 ZNF724 ZNF726 ZNF730 ZNF732 ZNF736 ZNF737 ZNF738 ZNF74 ZNF740 ZNF746 ZNF747 ZNF747-DT ZNF749 ZNF75A ZNF75D ZNF76 ZNF761 ZNF763 ZNF764 ZNF766 ZNF767P ZNF768 ZNF77 ZNF770
ZNF771 ZNF772 ZNF773 ZNF774 ZNF775 ZNF775-AS1 ZNF776 ZNF778 ZNF778-DT ZNF781 ZNF782 ZNF783 ZNF784 ZNF785 ZNF786 ZNF787 ZNF789 ZNF79 ZNF790 ZNF790-AS1 ZNF791 ZNF792 ZNF793 ZNF793-AS1 ZNF799
ZNF8 ZNF8-DT ZNF8-ERVK3-1 ZNF800 ZNF805 ZNF808 ZNF81 ZNF813 ZNF814 ZNF816 ZNF816-ZNF321P ZNF818P ZNF821 ZNF823 ZNF826P ZNF827 ZNF829 ZNF83 ZNF830 ZNF833P ZNF835 ZNF837 ZNF839 ZNF84 ZNF84-DT
ZNF841 ZNF843 ZNF844 ZNF85 ZNF850 ZNF850-DT ZNF852 ZNF860 ZNF862 ZNF865 ZNF875 ZNF876P ZNF878 ZNF879 ZNF891 ZNF892 ZNF90 ZNF91 ZNF92 ZNF93 ZNFX1 ZNG1A ZNG1B ZNG1E ZNHIT1
ZNHIT2 ZNHIT3 ZNHIT6 ZNRD2 ZNRF1 ZNRF2 ZNRF3 ZRANB2 ZRANB2-DT ZRANB3 ZRSR2 ZSCAN1 ZSCAN12 ZSCAN16-AS1 ZSCAN18 ZSCAN2 ZSCAN20 ZSCAN21 ZSCAN22 ZSCAN23 ZSCAN25 ZSCAN26 ZSCAN30 ZSCAN31 ZSCAN32
ZSCAN5A ZSCAN5A-AS1 ZSCAN9 ZSWIM1 ZSWIM3 ZSWIM4 ZSWIM6 ZSWIM7 ZSWIM8 ZSWIM9 ZUP1 ZW10 ZWILCH ZWINT ZXDB ZXDC ZYG11A ZYX ZZEF1 ZZZ3
